# TRIF-mediated programmed cell death

Organism: Homo sapiens
Source: miEAA, miRPathDB Reactome mature

microRNAs (2):
hsa-miR-21-5p, hsa-miR-146a-5p
